Organism: Danio rerio
Source: Gene Ontology annotations
Aspect: molecular function
Evidence codes: IBA biological aspect of ancestor

Genes annotated directly (1):
- porcn (porcupine O-acyltransferase): enables, IBA

GO term: palmitoleoyltransferase activity
Catalysis of the transfer of a palmitoleoyl group, a 16-carbon monounsaturated fatty acid (C16:1), to an acceptor molecule.
Identifier: GO:1990698
Parent terms: is a acyltransferase activity, transferring groups other than amino-acyl groups
